Organism: Homo sapiens
Source: Probes & Drugs

Targets (11):
- APEX1 (apurinic/apyrimidinic endodeoxyribonuclease 1): biochemical pActivity 6.0
- BLM (BLM RecQ like helicase): biochemical pActivity 6.5
- FABB: biochemical pActivity 4.92
- FABF: cellular pActivity 4.06
- FABH: biochemical pActivity 4.12
- FASN (fatty acid synthase): biochemical pActivity 4.0
- KASB: biochemical pActivity 5.22
- NFO: biochemical pActivity 5.5
- POLB (DNA polymerase beta): biochemical pActivity 4.6
- RECQL (RecQ like helicase): biochemical pActivity 4.72
- TDP1 (tyrosyl-DNA phosphodiesterase 1): biochemical pActivity 4.95

Compound: THIOLACTOMYCIN
